mismatch repair complex
Bos taurus, Gene Ontology annotations

Any complex formed of proteins that act in mismatch repair.

Identifier: GO:0032300
Parent terms: is a protein-containing complex; part of intracellular anatomical structure
Child terms with annotated genes: MutSalpha complex (2); MutSbeta complex (2); MutLalpha complex (2); MutLbeta complex (1); MutLgamma complex (2)
Aspect: cellular component
Evidence codes: IBA biological aspect of ancestor; IEA electronic annotation

Genes annotated directly (4):
- MLH1 (mutL homolog 1): part of, IEA
- MLH3 (mutL homolog 3): part of, IEA; IBA
- PMS1 (PMS1 homolog 1, mismatch repair system component): part of, IEA
- PMS2 (PMS1 homolog 2, mismatch repair system component): part of, IEA

Further genes annotated to more specific terms (3):
- MSH2 (mutS homolog 2)
- MSH3 (mutS homolog 3)
- MSH6 (mutS homolog 6)
